NADH binding
Caenorhabditis elegans, Gene Ontology annotations

Binding to the reduced form, NADH, of nicotinamide adenine dinucleotide, a coenzyme involved in many redox and biosynthetic reactions.

Identifier: GO:0070404
Synonyms: NAD (reduced) binding; reduced NAD binding; reduced nicotinamide adenine dinucleotide binding
Parent terms: is a anion binding; is a NAD binding
Aspect: molecular function
Evidence codes: IBA biological aspect of ancestor

Genes annotated directly (1):
- qdpr-1 (Dihydropteridine reductase): enables, IBA
